Organism: Mus musculus
Source: Gene Ontology annotations
Aspect: biological process
Evidence codes: IEA electronic annotation; ISO sequence orthology; ISS sequence or structural similarity

Genes annotated directly (1):
- Dcaf1 (DDB1 and CUL4 associated factor 1): involved in, ISS; IEA; ISO

GO term: cell competition in a multicellular organism
Competitive interactions within multicellular organisms between cell populations that differ in growth rates, leading to the elimination of the slowest-growing cells.
Identifier: GO:0035212
Parent terms: is a cellular process; is a regulation of growth; part of multicellular organism development
